GO term: regulation of branching involved in salivary gland morphogenesis by mesenchymal-epithelial signaling
Species: Rattus norvegicus
Database: Gene Ontology annotations
Description: Any process that modulates the rate, frequency, or extent of branching involved in salivary gland morphogenesis as a result of signals being generated by the mesenchyme and received and interpreted by the salivary gland epithelium.
Identifier: GO:0060665
Synonyms: regulation of branching involved in salivary gland morphogenesis by mesenchymal-epithelial signalling
Parent terms: is a mesenchymal-epithelial cell signaling; is a regulation of branching involved in salivary gland morphogenesis
Aspect: biological process
Evidence codes: ISO sequence orthology

Genes annotated directly: acts upstream of or within, ISO (5):
- Fgf10 (fibroblast growth factor 10)
- Fgf7 (fibroblast growth factor 7)
- Fgfr1 (Fibroblast growth factor receptor 1)
- Hgf (hepatocyte growth factor)
- Met (MET proto-oncogene, receptor tyrosine kinase)
